Organism: Homo sapiens
Source: Gene Ontology annotations
Aspect: biological process
Evidence codes: IBA biological aspect of ancestor; IDA direct assay; IEA electronic annotation; IMP mutant phenotype

Genes annotated directly (3):
- RCE1 (Ras converting CAAX endopeptidase 1): involved in, IDA PMID:10085068; IMP PMID:19188362; IEA; IBA
- ZMPSTE24 (zinc metallopeptidase STE24): involved in, IEA; IBA
- USP17L2 (ubiquitin specific peptidase 17 like family member 2): involved in, IMP PMID:19188362

GO term: CAAX-box protein processing
The second process in a series of specific posttranslational modifications to the CAAX box region of CAAX box proteins, in which the last three amino acids of the protein (AAX) are removed by proteolysis.
Identifier: GO:0071586
Parent terms: is a protein processing; part of CAAX-box protein maturation
